Disease: combined oxidative phosphorylation deficiency 3
Species: Homo sapiens
Database: Alliance of Genome Resources disease annotations
Description: A combined oxidative phosphorylation deficiency that has material basis in homozygous or compound heterozygous mutation in the TSFM gene on chromosome 12q14.1.
Identifier: DOID:0111486
Synonyms: concentric cardiomyopathy, hypotonia, and lactic acidosis; COXPD3; encephalomyopathy, respiratory failure, and lactic acidosis; fatal mitochondrial disease due to combined oxidative phosphorylation defect type 3; fatal mitochondrial disease due to COXPD3; TSFM-related condition
Parent terms: is a autosomal recessive disease; is a combined oxidative phosphorylation deficiency; is a lactic acidosis; is a mitochondrial myopathy; is a Muscle Hypotonia
Evidence codes: IAGP association of genotype and phenotype

Associated genes (1):
- TSFM (Ts translation elongation factor, mitochondrial): implicated, IAGP
